# ArgR iModulon

Organism: Escherichia coli K-12 MG1655
Source: iModulonDB, dataset precise815
Method: independent component analysis of an RNA expression compendium
Expression variance explained: 0.87%

Member genes:
- carA (b0032): carbamoyl phosphate synthetase subunit alpha [Nucleotide transport and metabolism]
- carB (b0033): carbamoyl phosphate synthetase subunit beta [Nucleotide transport and metabolism]
- xynR (b0272): CP4-6 prophage; DNA-binding transcriptional repressor XynR [Transcription]
- argF (b0273): CP4-6 prophage; ornithine carbamoyltransferase ArgF [Amino acid transport and metabolism]
- dtpD (b0709): dipeptide:H(+) symporter DtpD [Intracellular trafficking, secretion, and vesicular transport]
- artJ (b0860): L-arginine ABC transporter periplasmic binding protein [Amino acid transport and metabolism]
- artM (b0861): L-arginine ABC transporter membrane subunit ArtM [Inorganic ion transport and metabolism]
- artQ (b0862): L-arginine ABC transporter membrane subunit ArtQ [Inorganic ion transport and metabolism]
- artI (b0863): putative ABC transporter periplasmic binding protein ArtI [Amino acid transport and metabolism]
- artP (b0864): L-arginine ABC transporter ATP binding subunit [Inorganic ion transport and metabolism]
- hisP (b2306): lysine/arginine/ornithine ABC transporter/histidine ABC transporter, ATP binding subunit [Inorganic ion transport and metabolism]
- hisM (b2307): lysine/arginine/ornithine ABC transporter/histidine ABC transporter, membrane subunit HisM [Amino acid transport and metabolism]
- hisQ (b2308): lysine/arginine/ornithine ABC transporter/histidine ABC transporter, membrane subunit HisQ [Inorganic ion transport and metabolism]
- hisJ (b2309): histidine ABC transporter periplasmic binding protein [Amino acid transport and metabolism]
- argA (b2818): N-acetylglutamate synthase [Amino acid transport and metabolism]
- argG (b3172): argininosuccinate synthetase [Nucleotide transport and metabolism]
- yhcC (b3211): radical SAM family oxidoreductase YhcC [Function unknown]
- argD (b3359): N-acetylornithine aminotransferase/N-succinyldiaminopimelate aminotransferase [Amino acid transport and metabolism]
- argE (b3957): acetylornithine deacetylase [Amino acid transport and metabolism]
- argC (b3958): N-acetylglutamylphosphate reductase [Amino acid transport and metabolism]
- argB (b3959): acetylglutamate kinase [Nucleotide transport and metabolism]
- argH (b3960): argininosuccinate lyase [Amino acid transport and metabolism]
- argI (b4254): ornithine carbamoyltransferase ArgI [Amino acid transport and metabolism]

Regulator: ArgR
Category: Amino Acid Metabolism
Overlap with the known regulon: precision 87%, recall 54%
